Organism: Homo sapiens
Source: Harmonizome dataset TISSUES Text-mining Tissue Protein Expression Evidence Scores
Set type: tissue
Association: protein-tissue associations from automated text-mining of biomedical literature
Measurement: association by text-mining

Genes (458):
NGF, AKR1B1, TAC1, CALCA, PMP22, MPZ, CNTF, BDNF, BCS1L, MAG, GDNF, NGFR, MBP, PNPLA6, GAL, ATF3, NTF3, TRPV1, GAP43, ACHE, NEFM, NEFH, NPY, NOTCH1, EDA,
NRG1, FOS, CHAT, NPS, GFAP, CNTNAP1, INS, AIF1, OPRM1, NTF4, DNAH8, CNP, JUN, BCHE, TNF, DBH, IGF1, TSPO, PRX, FGF2, SYP, TACR1, SCN10A, GALC, FN1,
SORD, IL6, SCN8A, SOD2, KCNA2, NUTM2F, NUTM2G, NFASC, TH, PSAP, PDYN, MAP1B, DNM2, ALB, IL1B, FSCN1, GRIN2B, GJB1, FKBP1A, PNOC, TRPA1, OPRL1, ACP3, P2RX3, SST,
CREB1, TXLNB, EGR2, CDH2, MMP9, GAL3ST1, CCK, SPRR1A, EIF2AK3, FAAH, CTNNA2, KNG1, SYN1, SERPINE2, NMNAT1, GJB6, DRP2, POU3F1, VIP, CASP3, CCR2, GALR1, PSMD9, SRGAP2, TGFB1,
EPB41L2, SOX10, SLC1A2, NEFL, PSPN, NRCAM, ENO3, SPTBN4, CSPG5, POMC, KCNA1, GJC2, MYBPC1, TRPC7, SCN3A, RIMKLA, SLC17A7, NPEPPS, APOE, PTGS2, SQLE, CNR1, CCL2, MGLL, TUBA1A,
BAX, NCAM1, RBFOX3, FGF1, PVR, CALM3, CALM2, B3GAT1, CALM1, AKT1, TNFRSF1B, ZFTRAF1, APOD, ERBB3, UBE4B, TNFRSF1A, GJC3, CAT, THY1, SRGAP3, GAPDH, GNAZ, GRM1, ROBO2, FGF13,
GRM5, RTN4, BLVRB, ENPP2, DAG1, TRPM8, TNC, ENO2, NES, PTPRF, SBF2, SLC18A3, NTS, SYF2, NRSN1, FLRT3, PENK, NF2, RAB3A, OPRK1, ITGAM, CAST, HTRA1, LIF, SCN4A,
SPPL3, NF1, IPCEF1, GPX4, GPX5, DNTT, LAMB2, KCNA5, PARP1, GPX1, MME, MAPT, CS, ANK1, B4GALT6, NOS3, LPIN1, PLXDC1, GLDN, PFKM, NRTN, MGAM, CNTN2, FOSB, KIF1B,
ST8SIA2, MAX, PRNP, DPYSL3, PLLP, NAV1, ACTG1, MLX, SALL4, MAP1S, PMP2, RIMKLB, MEGF9, CHPT1, ACTB, ARTN, CDNF, FGF5, NT5E, MIOX, RPL4, GRINA, GMFB, STAP2, TUBB,
SGCZ, CNTFR, MMP2, LGALS1, ERBB2, VEGFA, GALR2, TCF15, GRM8, CRH, STAT3, TLR4, MARCHF7, KIF1A, IK, HIF3A, GGT2P, KIF3B, PPP1R1C, IL10, GLB1, TNXA, TNXB, SLC23A2, IGHMBP2,
CNKSR2, CCKBR, ECEL1, CA3, MAPK8IP3, CAPNS1, CD4, CAPN2, TTR, LYPLA1, HOMER1, MMP24, OPHN1, MTMR2, NLE1, TIMM8B, CEPT1, RWDD3, SEMA3A, MYH4, CLIP3, FIG4, JAM3, KCNQ2, SFI1,
DMD, PLP1, FOLH1, GAB1, MSTN, CRCP, SLC32A1, GJA1, CDK5, PLA2G1B, NTN1, SCRG1, GLRA2, PYGB, PYGL, DICER1, ANXA9, TAP1, CHRNA4, HOMER2, PYGM, CDC37L1, CCL3, ITPK1, KCNK18,
PPFIBP2, ALPG, FA2H, NRP1, ALPL, LAMA2, IL17A, ALPP, MAP3K6, PTGER4, MAPK8, CNOT2, LIFR, TGM5, MAP2, DCTN1, TACR2, WDR13, MIA3, HPX, GPC1, ABCA2, ADRA2C, LAMC1, ADRA2A,
ADCYAP1, PDXK, MMD, LPCAT3, SORCS2, STMN2, GRIA4, VCAN, KIF3C, EMG1, DDX52, CINP, PON1, NID1, SEMA3F, HK1, MYOG, ATXN10, ANK3, SEMA4F, RELN, VAT1, PVALB, FGFR1, SLC36A2,
EDN1, CTSA, SLC30A3, PLG, PCNA, GRIA1, EIF4G2, FRS2, NAB2, CERS2, EDNRA, TF, CCT8, REG3A, INSR, NTM, PPARG, ODC1, NAALADL1, PRIMA1, SLC2A4RG, DECR1, CACNA2D1, MSI1, SLC17A6,
GRM2, SLC6A1, SRGAP1, HAGH, SRRM1, CCR5, ITGB4, GRM7, TRIM37, LCA10, CADM3, GALE, CLEC3A, RAB24, DRG2, PCSK7, ARSA, EDNRB, MPO, EZR, FKBP1B, PAM, BACE1, TGFB3, RTN4R,
NRP2, RAC3, CR1, FXYD7, DDIT4L, PKNOX1, DOCK7, RAC1, CCT3, CD68, VEZF1, PIP5KL1, XAF1, P2RX7, ZHX2, STAU2, CD44, CLEC2B, NDRG1, NAV2, DLG4, GIPR, CLEC10A, LITAF, NDUFB11,
PTS, FGF6, CCS, CNTN6, PSENEN, UNC5B, GLRA3, GPR162, PI4KB, PHGDH, LGALS3, MDK, NAB1, PGR, NOL3, FBXO32, PIP5K1A, PTPRZ1, MPIG6B, MFN2, SIK3, NPR1, PLAT, AR, RET,
LRRC4, CX3CR1, MTOR, MEGF10, ANK2, METRN, GUSB, KRT15

Gene list: sciatic nerve
The largest nerve of the body: origin, sacral plexus-L4-S3; it leaves the pelvis through the greater sciatic foramen; branches, divides into the tibial and common peroneal nerves, usually in lower third of thigh; distribution-see individual branches, in this table; modality, general sensory and motor. (BRENDA Tissue and Enzyme Source Ontology, BTO_0001221)
